# regulation of flagellated sperm motility (GO:1901317)

Organism: Rattus norvegicus
Source: miEAA, GO Annotations indirect mature

microRNAs (1):
- rno-miR-1-3p
